Organism: Mus musculus
Source: DIANA-TarBase v9

Targets supported by HITS-CLIP (4):
Ap1s1, Tuba4a, Tnks2, Patl1

microRNA: mmu-miR-6918-3p
